Disease: immunodeficiency 26
Species: Homo sapiens
Database: Alliance of Genome Resources disease annotations
Description: A severe combined immunodeficiency characterized by virtually absent peripheral B and T cells but normal numbers of NK cells, complete block in B-cell differentiation, and a defect in slow repair of DNA double-strand breaks in fibroblasts, that has material basis in homozygous or compound heterozygous mutation in the PRKDC gene on chromosome 8q11.21.
Identifier: DOID:0111961
Synonyms: IMD26; immunodeficiency 26 with or without neurologic abnormalities; PRKDC-related condition; SCID due to DNA-PKcs deficiency; severe combined immunodeficiency due to DNA-PKcs deficiency
Parent terms: is a autosomal recessive disease; is a severe combined immunodeficiency; is a Neurologic Manifestations
Evidence codes: IAGP association of genotype and phenotype

Associated genes (1):
- PRKDC (protein kinase, DNA-activated, catalytic subunit): implicated, IAGP
